Organism: Homo sapiens
Source: Harmonizome dataset CCLE Cell Line Gene CNV Profiles
Set type: cell line
Association: gene-cell line associations by copy number variation of gene across cell lines
Measurement: copy number variation by microarray

High copy number (512):
SMN1 SMA4 SMN2 GTF2H2B SERF1A CEP170 SERF1B ETFA GUSBP15 PDGFC RPRD1A PDGFRA STK10 USP20 BIN1 GLRB USP46 PTGER3 GUSBP9 SPATA6 SLC2A14 SLC2A3 NLRP12 MIR372 MIR371B
MIR371A MIR373 TPST1 SLC4A4 LOC643733 HTRA4 TM2D2 SPATA18 ADAM9 BAG4 LINC00705 AKR1E2 MANCR AKR1C6P ADAM5 ADAM32 PLEKHA2 SPMAP2 LOC100130964 LSM1 PLEKHA6 DCUN1D4 ADAM2 ADAM18 SMCP
LCE6A IVL LCE1A LCE1B LCE1C PIP4K2A STAR ASH2L UNC5D LMTK1 KCNU1 EIF4EBP1 TACC1 LINC03042 PLPP5 LETM2 NSD3 DDHD2 FIP1L1 DDX12P LINC01020 ICE1 SRD5A1 MIR4278 TENT4A
LINC01018 UBE2QL1 LINC02145 MED10 IGSF9B CFAP90 FASTKD3 SCFD2 GOT1L1 ADRB3 LNX1-AS1 ADCY2 CDKN1B LINC00987 PZP2P PZP LOC401177 LOC642846 NSUN2 IRX2-DT IRX2 LRRC14B CCDC127 ADAMTS16 PLEKHG4B
IRX1 LOC340107 PRDM9 TAS2R1 MIR4636 SNHG18 SNORD123 MTRR MIR4458 PMS2 MIR4458HG LOC729506 LOC442132 ATPSCKMT RPTOR ZNF703 LSP1P3 PURPL MIR613 GPR19 CDH9 PMCHL1 CLEC6A PHC1 M6PR
RIMKLB KLRG1 BASP1-AS1 BASP1 A2M A2M-AS1 LINC00612 MSI2 TNFRSF1A PLEKHG6 SDHA SCNN1A LTBR CD9 PDCD6 SLC9A3-OT1 MIR4456 AHRR EXOC3-AS1 EXOC3 SLC9A3 IFFO1 GAPDH SCARNA10 NCAPD2
MRPL51 LINC01019 VAMP1 BRF2 RAB11FIP1 CCT5 MARCHF6 ANKRD33B ROPN1L LRRC23 IRX4 CDH18 NDUFS6 MRPL36 MIR4277 ADGRA2 LOC728024 LNX1-AS2 LNX1 DAP APOLD1 NTF3 LINC01252 CLEC4E CLEC4D
AICDA MFAP5 MARCHF11 A2ML1 SEMA5A PTMS LAG3 CD4 ZNF622 CMBL DDX47 RETREG1 MIR614 LOC100506314 GPRC5D HTR7P1 LOC285692 MYO10 FAM234B GSG1 EPHX1 NANOGNB NANOG CLEC4C ING4
PIANP ZNF705A ACRBP POU5F1P3 CLEC4A NDUFA9 DYRK4 SCARNA11 CHD4 LPAR5 NOP2 AKAP3 GPR162 GNB3 P3H3 TPI1 USP5 CDCA3 SPSB2 C12orf57 ATN1 PLPBP ERLIN2 PTPN6 MIR141
MIR200C CD27 CD27-AS1 TAPBPL ENO2 SCARNA12 PHB2 RBP5 C1RL C1RL-AS1 C1R EMG1 C1S LPCAT3 DSTNP2 CDH12 CREBL2 PRB3 LINC00937 DUSP16 KCNA1 KCNA5 FBXL7 COPS7A ACSM4
ZMAT4 RPL13AP20 HEBP1 LOC728613 CD163 GDF3 DPPA3 APOBEC1 CD163L1 FERRY3 RAD51AP1 FGF6 ZNF384 C3AR1 FOXJ2 KCNA6 GALNT8 NECAP1 RPL13P5 CLSTN3 PEX5 CCZ1 MIR4637 OTULINL LINC01559
CEP72 EMP1 PTGER4 MLF2 MROH2B TTC33 LOC100506548 RPL37 SNORD72 CARD6 PRKAA1 LCE1D GPRC5A CLEC1B CD69 LOC374443 CLEC2A CLEC12A KLRF1 KLRF2 CLEC12B CLEC2B KLRB1 CLEC2D CLECL1
SDHAP3 OTULIN ANKH LOC100130744 GUSBP1 SLC45A2 RXFP3 DNAH5 GSX2 FGF23 TARS1 LOC340113 RIMOC1 FBXO4 PRB4 ADAMTS12 CCL28 HMGCS1 SELENOP GDNF RPL21P44 CHIC2 LOC646719 SLC1A3 TRIP13
CLPTM1L MIR4457 TAS2R31 MAGOHB KLRA1P FHIT LPCAT1 LRP6 LOC648987 LOC153684 NIM1K ANXA2R LOC100132356 PRH1 PRR4 TAS2R10 TAS2R9 PLCXD3 ZBTB35 C7 DAB2 TAS2R19 C9 AMACR C1QTNF3
TAS2R50 TAS2R20 TAS2R13 PRH2 TAS2R14 SLC6A3 OLR1 ANO2 SUB1 NPR3 CLEC7A CLEC1A CLEC9A GABARAPL1 NUP155 CPLANE1 NIPBL IL7R CDH10 SPEF2 OXCT1 CCDC152 TMEM267 GHR C5orf34
PAIP1 TIGAR NADK2 MRPS30 MIR580 SKP2 LMBRD2 BRD9 TAS2R7 TAS2R8 MANSC1 LOH12CR2 FYB1 VWF TMEM52B CAPSL KLRC1 MIR4279 KLRD1 DROSHA C5orf22 MTMR12 UGT3A2 UGT3A1 KLRC4
ZFR MIR4635 LOC100506688 NKD2 CDH6 BCL2L14 WDR70 EGFLAM-AS4 EGFLAM RANBP3L RICTOR GRIN2B YBX3 C1QTNF3-AMACR MIR3650 PARP11 SLC6A19 LOC100507424 RHNO1 FOXM1 NNT TTC23L RAD1 BRIX1 DNAJC21
AGXT2 LOC574538 SLC6A12 FGF10 SLC6A18 LIFR TPPP LOC283440 OSMR FKBP4 NRIP2 ITFG2 ATF7IP CRACR2A TSPAN9 PRMT8 PRLR RAI14 CACNA1C-IT3 TERT FGFR1 FAM66C TULP3 H4C16 WBP11
H2AJ GUCY2C PLBD1 CACNA1C-AS1 C6 MGST1 CACNA1C-AS4 TAS2R30 LINC00940 MIR3649 DCP1B WNT5B ETV6 ART4 SMCO3 C12orf60 RERG TRIO STRAP BORCS5 LINC00942 FBXL14 KLRK1 KLRC4-KLRK1 B4GALNT3
LRTM2 LMO3 ARHGDIB ERP27 PDE6H MGP PTPRO LINC01194 EPS8 TAS2R42 SMARCA1 OCRL ADIPOR2 SKP1P2 PDZD2 KDM5A RERGL CCDC77 CACNA2D4 RAD52 DERA HCN1 AWAT2 MIR676 OTUD6A
DGAT2L6 GOLPH3 STYK1 NINJ2 MIR3974 CTNND2 ZDHHC11 EDA ERC1 KLRC3 IGBP1 WNK1

Low copy number (709):
POLQ, CA8, NXN, WT1-AS, CSTF3-DT, CSTF3, EIF3M, PRRG4, CCDC73, DEPDC7, CLDN10, CLDN10-AS1, CRHR1, MIR3973, RAG1, RAG2, TRAF6, FJX1, FIBIN, SLC5A12, FBXO3, C11orf91, HIPK3, LINC00294, CAPRIN1,
NAT10, QSER1, MIR1343, LIN7C, BBOX1, CCDC34, BDNF-AS, BDNF, MIR610, CD44, KIF18A, CALCB, CALCA, COPB1, CYP2R1, PDE3B, PTH, BTBD10, MLIP-IT1, SPATA16, TRIM44, TAFA2, RNU6-16P, ELF5, CAT,
LMO2, KIAA1549L, PSMA1, MUC15, GLIDR, RCN1, PAX6, DCDC1, FSHR, PIK3C2A, C11orf58, OR7E14P, SAAL1, SAA3P, MRGPRX3, SAA1, LDHAL6A, SPTY2D1, MISFA, TSG101, LOC494141, SAA2, SAA4, TMEM86A, IGSF22,
SAA2-SAA4, LDHA, UEVLD, RASSF10, TPH1, KCNC1, USH1C, MYOD1, IMMP1L, ADM, MIR4485, MTRNR2L8, SERHL, RPS13, RRP7A, ADAMTSL1, FSHB, ARL14EP, TCP11L1, APIP, RRAS2, SWAP70, LOC440028, ASCL3, C11orf16,
AKIP1, MIR5691, NRIP3, KRT8P41, SCUBE2, TMEM9B, WEE1, ZNF143, LOC644656, IPO7, TRIM66, SNORA3A, RPL27A, SNORA3B, SNORA23, FANCF, CCDC179, GAS2, PARVA, HTATIP2, PRMT3, NCR3LG1, NUCB2, MRGPRX2, SBF2-AS1,
MRGPRX4, LDHC, LINC00958, ANO5, METTL15, LYVE1, RNF141, ZBED5, SNORD97, EIF4G2, ZBED5-AS1, RIC3, GTF2H1, IFTAP, COMMD9, MIR4694, LOC100126784, MIR4486, DBX1, NAV2-AS5, LRRC37A4P, PAMR1, SLC1A2, PDHX, PAX6-AS1,
NLRP10, OR10A6, EHF, CYB5R2, OR5P3, KCNA4, LGR4, WT1, MIR1284, SVIP, SLC17A6, MIR4299, ZDHHC13, HPS5, BMAL1, KRTAP5-2, KRTAP5-AS1, KRTAP5-4, DUSP8, KRTAP5-1, KRTAP5-5, CTR9, CSNK2A3, LOC646813, OR2D2,
OR2D3, OR10A4, OR10A2, ZNF214, RBMXL2, NLRP14, EIF3F, OR10A3, OVCH2, CTSD, IFITM10, FAM99B, KRTAP5-6, MRGPRE, MRGPRG, MRGPRG-AS1, ZNF195, OR7E12P, FER1L6, KCNQ1DN, CD81, TSSC4, TRPM5, TSPAN32, ASCL2,
C11orf21, STK33, DENND5A, SPON1, NBPF14, SERGEF, SOX6, OR52E6, OR56A5, OR56A3, OR52N2, OR52E4, TRIM5, TRIM34, TRIM6, TRIM6-TRIM34, AMPD3, KRTAP5-3, IRAG1-AS1, ANO3, CARS1, OR6A2, OR2AG1, OR10A5, CDKN1C,
PHLDA2, SNORA54, SLC67A1, SLC67A1-AS, MPPED2, E2F8, NAP1L4, CD59, FAM99A, ABTB2, NUP98, PGAP2, RHOG, MIR4687, LOC100506082, TSSC2, CHRNA10, ART1, OR52I2, OR51D1, OR52I1, RRM1, OR51F1, TRIM68, OR51E2,
OR52K1, TRIM21, OR51E1, OR52B4, CCKBR, GVINP1, MRPL17, SMPD1, CAVIN3, APBB1, CNGA4, MIR4686, TH, INS, PLEKHA7, OR2AG2, DKK3, ELP4, TPRG1-AS2, OR56A1, OR56A4, OR56B1, OR52D1, OR52N4, OR52H1,
UBQLNL, UBQLN3, BCAS1, OR51B6, OR51B2, OR51M1, OR52B6, OR51B4, OR51I1, USP47, FAR1, TOLLIP-DT, MUC2, TOLLIP, MUC6, LMNTD2, LRRC56, HRAS, RASSF7, RPLP2, POLR2L, SLC25A22, SNORA52, PIDD1, CEND1,
TSPAN4, LOC171391, EPS8L2, CHID1, GATD1, TUB, OR51G1, OR51G2, OR51T1, KCNQ1OT1, CSRP3, NAV2-AS4, ENPP6, TNNT3, MIR4298, SYT8, TNNI2, LSP1, ART5, OR51F2, OR51S1, OR52R1, OR52K2, OR52M1, DCHS1,
TPP1, OR52W1, OR52B2, FHIP1B, C11orf42, TIMM10B, TRIM3, TAF10, ARFIP2, RRP8, ILK, PTPN5, IGF2-AS, MIR483, INS-IGF2, IGF2, MAML2, OR51I2, OR56B4, MMP26, OR51L1, OR52E2, OR52J3, OR52A5, OR52A1,
OR51Q1, HBBP1, HBD, HBB, HBE1, MUC5B, LMO1, SIGIRR, PKP3, RNH1, AP2A2, MIR210HG, MIR210, LOC143666, CRACR2B, PNPLA2, CD151, IRF7, SCT, CDHR5, TMEM80, DRD4, C11orf40, PTDSS2, INSC,
LOC100630923, PRKRIP1, SIRPB1, HPX, NLRP6, PGGHG, IFITM5, HBG1, OR51V1, BRSK2, PHRF1, DEAF1, PRR5L, PPIAL4E, RNU6-71P, MRPL23, PPFIBP2, OLFML1, SYT9, IFITM2, IFITM1, IFITM3, IGF2BP3, TRIM22, SLC6A5,
ZNF215, OR52L1, ANO9, LDLRAD3, CACNA2D3, DNHD1, DENND2B, TMEM41B, ABCC8, KCNJ11, B4GALNT4, IRAG1, TALDO1, SERHL2, LOC441601, GNG7, TPRG1, MICAL2, PSMD13, HBG2, SPIN2A, ZXDB, LINC00965, OR52E8, PCSK5,
TEAD1, FOXP1, H19, MRPL23-AS1, MIR675, TRPC2, SIRT3, RIC8A, CIMAP1A, BET1L, SPIN2B, ZXDA, UBQLN2, VCF2, PAGE2, PAGE5, USP51, MIR4536-1, MAGEH1, PAGE3, FOXR2, USP17L4, USP17L1, STIM1, FRMD3,
ALAS2, PAGE2B, RRAGB, FAM9C, NBPF15, FAAH2, SPIN3, UQCRBP1, PFKFB1, SNORA11, TRO, KLF8, MTRNR2L10, TMSB4X, OR5E1P, LOC283299, TLR7, MAGED2, APEX2, ITIH6, GNL3L, OSBPL5, MSL3, HCCS, TSR2,
FGD1, FAM66B, TP63, SBF2, AMELX, WNK3, PRODH, GRID2, ZNF705G, RNF122, MAK16, TTI2, DUSP26, FAM120C, GALNT18, RBM10, NDUFB11, INE1, USP11, UBA1, CDK16, DAB1, CD99, LINC00102, CD99P1,
FCGR3A, USP17L3, MIR129-2, MIR670, LOC100507205, SSX5, SNORA11C, ARAF, CFP, HNRNPKP3, API5, FAM86B1, NRG1-IT3, DHRSX, ZBED1, PPP2CB, UBXN8, GSR, RBPMS-AS1, SEC14L1P1, HSPA7, C11orf96, FCGR2C, ACCS, USP17L8,
PORCN, SSX3, SLC38A5, FTSJ1, EBP, SMC1A, HSD17B10, HUWE1, MIRLET7F2, MIR98, RIBC1, MAGED1, GSPT2, GPR173, TSPYL2, LINC01545, RGN, ZNF157, TIMP1, JADE3, MIR4769, ZNF41, ELK1, SYN1, ZNF182,
MIR222, MIR221, TTC17, MIR3148, SARAF, MBOAT4, LINC00589, HSD17B12, ASMT, AKAP17A, P2RY8, ASMTL, SLC25A6, CRLF2, ASMTL-AS1, MIR3690, CSF2RA, IL3RA, FAM9B, FAM9A, TEX15, PLCXD1, GTPBP6, LINC00685, PPP2R3B,
RBPMS, FCGR3B, EXT2, ACCSL, FOXP3, GAGE12E, GAGE12F, GAGE12G, GAGE12B, PPP1R3F, GAGE12J, GAGE12I, GAGE12H, GAGE13, CCDC22, GAGE7, GAGE8, GAGE12C, GAGE2D, GAGE5, GAGE2A, GAGE6, GAGE4, GAGE12D, GAGE2C,
GAGE2E, GAGE1, GAGE2B, CACNA1F, TBC1D25, RBM3, WDR13, VCX3B, SPANXN5, XAGE5, SSX7, XAGE3, RP2, UXT, UXT-AS1, CXXC1P1, ZNF674-AS1, ZNF674, VCX3A, PURG, LEPROTL1, LINC02209, DCTN6, DUSP4, EXTL3,
MIR4288, INTS9, FCGR2B, ARSH, SMIM18, POFUT3, FAM47B, ALKBH3, ALKBH3-AS1, ALX4, OR5P2, MIR4287, ESCO2, CCNB3, WDR45, GPKOW, GATA1, MAGIX, GLOD5, SYP, PQBP1, SUV39H1, PRICKLE3, WAS, PIM2,
TIMM17B, SLC35A2, PCSK1N, ERAS, PLP2, SSX1, KDM5C, SSX8P, CHST7, MIR4770, LOC100288814, PBK, MIR3622B, MIR3622A, CLU, PNOC, ARSL, ARSD, FZD3, SHOX, H2AP, XK, DYNLT3, MAGEB16, NAV2,
KCNQ1, KRABD4, MIR502, MIR501, AKAP4, MIR660, BMP15, MIR500B, MIR188, MIR362, DGKK, NUDT11, MIR500A, MIR532, OTUD5, KCND1, HDAC6, CCDC120, PRAF2, GRIPAP1, TFE3, IQSEC2, ZNF81, ELP3, LUZP2,
WRN, FBXO16, CHRNA2, ZNF395, TRIM35, LOC389906, MIR548I3, CES1, KIF13B

Gene list: NCIH1703
